Transcription factor: ZNF90 (zinc finger protein 90)
Species: Homo sapiens
Database: ChEA3 tissue library, urinary
Content: genes co-expressed with the factor in samples of this tissue

Co-expressed genes (300):
ZNF665, ZNF788P, OPHN1, ZNF726, POU5F1B, GYG2P1, ZNF273, ZKSCAN3, NPFFR1, CDKL5, TCF23, GSG1, XKR9, MEFV, CEACAM22P, TTC16, FTO, HERC2P8, RP11-339B9.1, ACBD7, CYSLTR1, HERC2P5, TMEM182, RP11-10O17.1, ZNF426,
C4orf36, RP11-111M22.2, TBC1D8B, SPC25, SPATA31A7, SLC4A8, TOGARAM2, RP11-15G8.1, RP11-307A17.2, ADCY2, RP11-331G2.6, CFAP54, PARP15, ZNF490, PACRGL, SSBP2, ADAM3A, LRRC57, TMEM212, CCDC90B, KCNE4, ZNF253, RP11-153I24.5, CHST6, CFAP107,
RP11-153M7.3, RP11-74M13.4, CTB-134H23.3, SLC26A8, VWC2, ZNF506, GRAMD4P3, ZNF677, EYS, ZNF681, ZNF738, ASB3, ABCC9, RPL29P25, PRLHR, PCDHA9, SLIRP-OT1, PGM5P2, RP11-58E21.1, FAM9C, MORC4, WDPCP, FAM186A, RP11-390M11.1, ZFP14,
ZNF347, AP4S1, MYT1L, ASMT, AGBL2, PCDHA4, RP5-1000K24.2, LDHBP1, WBP2NL, ZNF660, ZNF93, LCTL, ATCAY, ADAMTSL3, SVOP, SLC27A5, PRR19, RP11-624J6.2, OR7D2, PDE6A, PCDHGA6, RP11-566K19.12, PCDH11Y, HCN1, MOGAT3,
HELB, KCNA7, ODF2L, SPINK9, GPR82, L2HGDH, IL23R, KLRD1, NWD1, ZC3H8, SULT1B1, FAM221A, DPY19L2P2, COL28A1, TYR, RIMS2, OR4A14P, PABIR3, TCTN1, CTC-539A10.7, TMEM236, C12orf76, RP11-208P4.1, ZNF843, XAGE5,
KIR3DX1, SLCO1A2, CHRNB4, GLIPR1L2, IHO1, MGAT4C, KPNA5, FAM9B, SEC14L5, CA5B, CTCFL, NEDD4, ZNF470, HTN1, MED9, OR7E94P, LRTOMT, ZNF793, GRAMD4P7, UGGT2, NOS2P3, MPLKIP, ZNF26, SAG, KCNB1,
MTFMT, METTL15P3, RP11-586D19.1, SLC24A4, CBLL2, MLANA, ARHGAP22, SLC22A20P, RP11-313J2.1, CSTL1, XPNPEP3, CCDC27, RNF222, ZNF562, DLEU1, CCR4, PAAF1, FAM241A, DDX25, WDR93, CRYBB2P1, ZNF616, MRPS17P1, GFOD2, PRSS40A,
RASEF, STK31, LYRM4, FFAR4, RP11-56P9.10, NIBAN3, ATP1B4, PPP1R26P2, LGI1, ZNF556, DDX53, ELOCP33, CTC-543D15.1, C2orf81, MAP1LC3C, ZNF20, PPIP5K2, BNIP3P28, LDHAL6CP, LRRC49, PTPN2, AC152010.1, HNRNPA1P40, ATP10B, AC008132.13,
RP11-497J7.4, WHAMMP2, SPMIP5, CIBAR1P2, ZNF493, PHKBP1, INO80C, OLA1P3, CCDC122, ZBTB8B, ZNF674, HNRNPA1P54, CSPG4P12, GOLGA8G, GPALPP1, DNTTIP2, OTUD6A, RBM22P2, BLOC1S6, TSSC2, PCDHB1, CNR2, FFAR1, OR4F17, SPATS2,
ZNF257, RP11-313I2.5, RP11-189G24.2, PINLYP, LRRTM4, ZNF774, GOLGA6L22, ZNF487, RP11-809N15.3, AC074141.3, ABHD18, KIAA1328, OPRD1, RP11-266L9.1, C8orf44, CYB5R5, PTGES3L, ZNF876P, ZNF99, ZNF844, RP1-274L7.4, GOLGA6A, ZNF835, RP1-34L19.1, OR5D17P,
ZNF682, SCN3B, USP8, RP11-308D16.2, USP33, ATG10, ZNF16, OR51E2, RBMXL3, ANKRD30B, SCAI, SV2C, ELOC, TOPORSLP, ZNF430, ZNF169, BCL2L15, HTRA4, ZNF429, ACTR3BP2, ZNF765, SLC19A4P, NEK5, NANOGP1, USP26,
HTN3, KIAA2012, GNRHR2, CYP1A2, ZNF157, WHAMMP3, GALR1, RDH16, ATP1A4, MYH7B, POU5F2, CLLU1, ATP9B, POC1B, CTD-2554C21.2, ZNF605, FADS6, ZNF568, RP1-272E8.2, FAM228B, PCLAF, LSM8, GOSR1, KCTD19, OR8H1
